# normal protein-protein interaction (part 2 of 2)

Organism: Schizosaccharomyces pombe
Source: PomBase single-locus phenotype annotations

A molecular function phenotype in which the binding of one protein to another is normal (i.e. indistinguishable from wild type). The relevant proteins may include the one encoded by the mutated gene, or may both be encoded by different genes.

Genes whose perturbation gives this phenotype, continued:
- myo51: myo51-(1-1294) (partial_amino_acid_deletion, Not assayed or wild type, Co-immunoprecipitation experiment) PMID:24798735
- myp2: myo3-IQ (partial_amino_acid_deletion, Not assayed or wild type, reporter gene assay) PMID:10769212
- nak1: nak1-481-652 (partial_amino_acid_deletion, Not assayed or wild type, reporter gene assay) PMID:15615784; nak1-242-652 (partial_amino_acid_deletion, Not assayed or wild type, reporter gene assay) PMID:15615784
- nbr1: nbr1-ZZ1 (partial_amino_acid_deletion, Not assayed or wild type, Western blot assay) PMID:34169534
- nbs1: nbs1-K522A (amino_acid_mutation, Not assayed or wild type, reporter gene assay) PMID:15964794; nbs1delta (deletion, Western blot assay) PMID:29851556; nbs1-C50 (partial_amino_acid_deletion, Not assayed or wild type, reporter gene assay) PMID:15964794; 1 more
- nda3: nda3-KM311 (amino_acid_mutation, Not assayed or wild type, Co-immunoprecipitation experiment) PMID:11950879
- ned1: ned1-G80A (amino_acid_mutation, Not assayed or wild type, reporter gene assay) PMID:12376568; ned1-G80R (amino_acid_mutation, Not assayed or wild type, reporter gene assay) PMID:12376568
- nrl1: nrl1(N-term)1-159 (partial_amino_acid_deletion, Not assayed or wild type, reporter gene assay) PMID:34209806; nrl1(N-term)+NRDE-2 (partial_amino_acid_deletion, Not assayed or wild type, reporter gene assay) PMID:34209806
- nse1 (Smc5-6 complex ubiquitin-protein ligase E3 subunit Nse1): nse1-deltaRING (partial_amino_acid_deletion, Not assayed or wild type, reporter gene assay) PMID:18667531; nse1-110-232 (partial_amino_acid_deletion, Not assayed or wild type, western blot used in manual assertion) PMID:21364888; nse1-170-232 (partial_amino_acid_deletion, Not assayed or wild type, western blot used in manual assertion) PMID:21364888
- nse2: nse2(2-178) (partial_amino_acid_deletion, Not assayed or wild type, Other) PMID:36793083
- nse3: nse3-80-210 (partial_amino_acid_deletion, Not assayed or wild type, western blot used in manual assertion) PMID:21364888; nse3-F301A (amino_acid_mutation, Not assayed or wild type, reporter gene assay) PMID:21364888; nse3-Y100A (amino_acid_mutation, Not assayed or wild type, reporter gene assay) PMID:21364888; 75 more
- nse4: nse4-Ct (partial_amino_acid_deletion, Not assayed or wild type, western blot used in manual assertion) PMID:21364888; nse4-Ct (partial_amino_acid_deletion, Not assayed or wild type, Co-immunoprecipitation experiment) PMID:17005570; nse4-S219D (amino_acid_mutation, Not assayed or wild type, reporter gene assay) PMID:17005570; 2 more
- ntp1: ntp1-S51A (amino_acid_mutation, Not assayed or wild type, Co-immunoprecipitation experiment) PMID:15965643; ntp1-S71A (amino_acid_mutation, Not assayed or wild type, Co-immunoprecipitation experiment) PMID:15965643; ntp1-S6A (amino_acid_mutation, Not assayed or wild type, Co-immunoprecipitation experiment) PMID:15965643; 2 more
- par1: par1-T73D,T75D (amino_acid_mutation, Not assayed or wild type, Co-immunoprecipitation experiment) PMID:42613054; par1-T73V,T75V (amino_acid_mutation, Not assayed or wild type, Co-immunoprecipitation experiment) PMID:42613054
- pcf1 (histone H3-H4 chaperone, CAF assembly factor (CAF-1) complex subunit A Pcf1): pcf1-PIPmut (amino_acid_mutation, Not assayed or wild type, Western blot assay) PMID:25313826; pcf1-deltaWHD (partial_amino_acid_deletion, Not assayed or wild type, Co-immunoprecipitation experiment) PMID:38376141
- pck2: pck2-1-361 (partial_amino_acid_deletion, Not assayed or wild type, reporter gene assay) PMID:10504305; pck2-1-149 (partial_amino_acid_deletion, Not assayed or wild type, reporter gene assay) PMID:10504305
- pcn1: pcn1-1 (amino_acid_mutation, Not assayed or wild type, western blot used in manual assertion) PMID:8663159; pcn1-24 (amino_acid_mutation, Not assayed or wild type, western blot used in manual assertion) PMID:8663159; pcn1-4 (amino_acid_mutation, Not assayed or wild type, western blot used in manual assertion) PMID:8663159; 5 more
- pct1 (RNA 5'-triphosphatase): pct1-21-303 (partial_amino_acid_deletion, Not assayed or wild type, reporter gene assay) PMID:11893740; pct1-Ndelta50 (partial_amino_acid_deletion, Not assayed or wild type, reporter gene assay) PMID:11893740; pct1-Ndelta40 (partial_amino_acid_deletion, Not assayed or wild type, reporter gene assay) PMID:11893740; 1 more
- pdc1: pdc1-CC&C-term(751-1076) (partial_amino_acid_deletion, Not assayed or wild type, Co-immunoprecipitation experiment) PMID:23319050; pdc1-C(880-1076) (partial_amino_acid_deletion, Not assayed or wild type, Co-immunoprecipitation experiment) PMID:23319050; pdc1deltaC-term (partial_amino_acid_deletion, Not assayed or wild type, Co-immunoprecipitation experiment) PMID:23319050
- pdp1: pdp1-F94A (amino_acid_mutation, Endogenous, western blot used in manual assertion) PMID:19250904; pdp1-W66A (amino_acid_mutation, Endogenous, western blot used in manual assertion) PMID:19250904; pdp1-W65A (amino_acid_mutation, Endogenous, western blot used in manual assertion) PMID:19250904; 2 more
- peg1: cls1-605-812 (partial_amino_acid_deletion, Not assayed or wild type, Other) PMID:18061564
- plo1: plo1-I252T (amino_acid_mutation, Not assayed or wild type, Other) PMID:12615979; plo1-K251E (amino_acid_mutation, Not assayed or wild type, Other) PMID:12615979; plo1-F493L (amino_acid_mutation, Not assayed or wild type, Other) PMID:12615979; 6 more
- pmt3: pmt3-AA (unknown, Not assayed or wild type, Western blot assay) PMID:22730331
- pof8: pof8-K18E (amino_acid_mutation, Not assayed or wild type, Co-immunoprecipitation experiment) PMID:33378677
- pol1 (DNA-directed DNA polymerase alpha catalytic subunit POL1): pol1-deltaalpha1 (partial_amino_acid_deletion, Not assayed or wild type, Co-immunoprecipitation experiment) PMID:39094570; pol1-deltaalpha2 (partial_amino_acid_deletion, Not assayed or wild type, Co-immunoprecipitation experiment) PMID:39094570; pol1-deltaalpha3 (partial_amino_acid_deletion, Not assayed or wild type, Co-immunoprecipitation experiment) PMID:39094570; 1 more
- pop1: pop1delta (deletion, Western blot assay) PMID:9990507
- pop2: pop2-N241 (partial_amino_acid_deletion, Not assayed or wild type, Western blot assay) PMID:10209119; pop2-N344 (partial_amino_acid_deletion, Not assayed or wild type, Western blot assay) PMID:10209119
- poz1: poz1-Y40R (amino_acid_mutation, Not assayed or wild type, Other) PMID:29160296; poz1-K139E (amino_acid_mutation, Not assayed or wild type, Co-immunoprecipitation experiment) PMID:29149597; poz1-R218E (amino_acid_mutation, Not assayed or wild type, Co-immunoprecipitation experiment) PMID:29149597; 16 more
- ppc89: ppc89-1-550 (partial_amino_acid_deletion, Not assayed or wild type, reporter gene assay) PMID:29742018
- ppn1: ppn1-RYK-AAA (amino_acid_mutation, Not assayed or wild type, reporter gene assay) PMID:33711009; ppn1-501-506A (amino_acid_mutation, Not assayed or wild type, reporter gene assay) PMID:33711009; ppn1-S507D,S509D (amino_acid_mutation, Not assayed or wild type, reporter gene assay) PMID:33711009; 1 more
- ppr10: ppr10deltaPPR (partial_amino_acid_deletion, Knockdown, Western blot assay) PMID:34119521
- ppr4: ppr4delta (deletion, Co-immunoprecipitation experiment) PMID:38499152
- prp11: prp11-P304A (amino_acid_mutation, Not assayed or wild type, Western blot assay) PMID:22064476; prp11-AAAA (amino_acid_mutation, Not assayed or wild type, Western blot assay) PMID:22064476; prp11-SAA (amino_acid_mutation, Not assayed or wild type, Western blot assay) PMID:22064476; 2 more
- prp19: prp19(76-134) (partial_amino_acid_deletion, Not assayed or wild type, Co-immunoprecipitation experiment) PMID:15601865; prp19(66-141) (partial_amino_acid_deletion, Not assayed or wild type, Co-immunoprecipitation experiment) PMID:15601865
- prp2: prp2-deltaRRM2,3 (partial_amino_acid_deletion, Not assayed or wild type, reporter gene assay) PMID:8657565; prp2-deltaRRM2,3 (partial_amino_acid_deletion, Not assayed or wild type, reporter gene assay) PMID:9371883; prp2-HFY-m (amino_acid_mutation, Not assayed or wild type, gel electrophoresis) PMID:14730023
- prz1: prz1-1-570 (partial_amino_acid_deletion, Not assayed or wild type, Western blot assay) PMID:22496451; prz1-400-681 (partial_amino_acid_deletion, Not assayed or wild type, Western blot assay) PMID:22496451; prz1-241-681 (partial_amino_acid_deletion, Not assayed or wild type, Western blot assay) PMID:22496451
- pxd1: pxd1(1-73) (partial_amino_acid_deletion, Not assayed or wild type, Western blot assay) PMID:32692737
- pxl1: pxl1-AxxA1-3 (amino_acid_mutation, Not assayed or wild type, Western blot assay) PMID:35108037; pxl1-AxxA4,5 (amino_acid_mutation, Not assayed or wild type, Western blot assay) PMID:35108037; pxl1-M3 (amino_acid_mutation, Not assayed or wild type, Western blot assay) PMID:30332655
- rad1: rad1delta (deletion, Western blot assay) PMID:9524127
- rad17: rad17delta (deletion, Western blot assay) PMID:9524127
- rad26: rad26delta (deletion, Western blot assay) PMID:9524127; rad26-F7A (amino_acid_mutation, Not assayed or wild type, Co-immunoprecipitation experiment) PMID:41729970; rad26-T12 (unknown, Knockdown, Western blot assay) PMID:10559981; 1 more
- rad3: rad3(1-1233) (partial_amino_acid_deletion, Not assayed or wild type, Western blot assay) PMID:14739927; rad3(1-772) (partial_amino_acid_deletion, Not assayed or wild type, Western blot assay) PMID:14739927; rad3delta (deletion, Western blot assay) PMID:9524127; 4 more
- rad4 (BRCT domain protein Rad4): rad4-1-190 (partial_amino_acid_deletion, Not assayed or wild type, reporter gene assay) PMID:21593208; rad4-116 (amino_acid_mutation, Not assayed or wild type, reporter gene assay) PMID:21945095; rad4-1-300 (partial_amino_acid_deletion, Not assayed or wild type, reporter gene assay) PMID:21593208; 3 more
- rad52: rad52-E249A,D250A (amino_acid_mutation, Not assayed or wild type, Co-immunoprecipitation experiment) PMID:24186976
- rad54: rad54-KR (amino_acid_mutation, Not assayed or wild type, reporter gene assay) PMID:27697832; rad54-KA (amino_acid_mutation, Not assayed or wild type, reporter gene assay) PMID:27697832
- rad9: rad9-T412E (amino_acid_mutation, Not assayed or wild type, reporter gene assay) PMID:15155581
- raf1: raf1-deltaN (partial_amino_acid_deletion, Not assayed or wild type, Co-immunoprecipitation experiment) PMID:24449894
- rap1 (telomere-binding protein Rap1): rap1-N469A (amino_acid_mutation, Not assayed or wild type, Co-immunoprecipitation experiment) PMID:29149597; rap1-F471A (amino_acid_mutation, Not assayed or wild type, Co-immunoprecipitation experiment) PMID:29149597; rap1-E479R (amino_acid_mutation, Not assayed or wild type, Co-immunoprecipitation experiment) PMID:29149597; 19 more
- rbd2: rbd2(200-251) (partial_amino_acid_deletion, Not assayed or wild type, Co-immunoprecipitation experiment) PMID:27655872; rbd2(225-251) (partial_amino_acid_deletion, Not assayed or wild type, Co-immunoprecipitation experiment) PMID:27655872
- red1: red1-A198E (amino_acid_mutation, Not assayed or wild type, gel electrophoresis) PMID:36002457
- rga4: rga4-622-933 (partial_amino_acid_deletion, Not assayed or wild type, reporter gene assay) PMID:18328707; rga4-471-670 (partial_amino_acid_deletion, Not assayed or wild type, reporter gene assay) PMID:18328707; rga4-471-933 (partial_amino_acid_deletion, Not assayed or wild type, reporter gene assay) PMID:18328707
- rgf1: rgf1-PTTRdelta (partial_amino_acid_deletion, Not assayed or wild type, Co-immunoprecipitation experiment) PMID:39509469
- rhp23: rhp23-Ndelta1 (partial_amino_acid_deletion, Not assayed or wild type, Western blot assay) PMID:12615927; rhp23-Cdelta1 (partial_amino_acid_deletion, Not assayed or wild type, Western blot assay) PMID:12615927
- rlc1 (myosin II regulatory light chain Rlc1): rlc1-DD (amino_acid_mutation, Not assayed or wild type, Western blot assay) PMID:19570908; rlc1-SA (amino_acid_mutation, Not assayed or wild type, Western blot assay) PMID:19570908
- rmt3 (ribosomal protein arginine N-methyltransferase Rmt3): rmt3delta (deletion, Western blot assay) PMID:17213188
- rng10: rng10(751-950) (partial_amino_acid_deletion, Not assayed or wild type, Co-immunoprecipitation experiment) PMID:30840879
- rpb1: rpb1(1516-1752) (partial_amino_acid_deletion, Not assayed or wild type, reporter gene assay) PMID:11387325
- rpn10: rpn10-Cdelta1 (partial_amino_acid_deletion, Not assayed or wild type, Western blot assay) PMID:12615927
- rqh1: rqh1-G804D (amino_acid_mutation, Not assayed or wild type, Co-immunoprecipitation experiment) PMID:32541066
- rsd1: rsd1-RS (partial_amino_acid_deletion, Not assayed or wild type, Western blot assay) PMID:22064476
- rsp1: rsp1-(1-490) (partial_amino_acid_deletion, Not assayed or wild type, reporter gene assay) PMID:30427751
- scm3: scm3-19 (amino_acid_mutation, Not assayed or wild type, Western blot assay) PMID:19217403; scm3-6 (amino_acid_mutation, Not assayed or wild type, Western blot assay) PMID:19217403
- sfp1: sfp1delta (deletion, Co-immunoprecipitation experiment) PMID:38051102
- sfr1: sfr1-7A-CDK-sites (amino_acid_mutation, Not assayed or wild type, Other) PMID:39174851
- sgo1: sgo1-VE (amino_acid_mutation, Not assayed or wild type, Co-immunoprecipitation experiment) PMID:18716626
- shk2: pak2-deltaPH (partial_amino_acid_deletion, Not assayed or wild type, reporter gene assay) PMID:9660818
- sid1: sid1deltaC (unknown, Not assayed or wild type, Co-immunoprecipitation experiment) PMID:11384993
- sin1: sin1-polyNQ (amino_acid_mutation, Not assayed or wild type, Co-immunoprecipitation experiment) PMID:28264193; sin1-L310H (amino_acid_mutation, Not assayed or wild type, Co-immunoprecipitation experiment) PMID:28264193; sin1delta (deletion, Co-immunoprecipitation experiment) PMID:21035342; 7 more
- skb1: skb1delta (deletion, Western blot assay) PMID:17213188
- sld3: sld3-480-699 (partial_amino_acid_deletion, Not assayed or wild type, reporter gene assay) PMID:21593208; sld3-601-699 (partial_amino_acid_deletion, Not assayed or wild type, reporter gene assay) PMID:21593208; sld3-201-699 (partial_amino_acid_deletion, Not assayed or wild type, reporter gene assay) PMID:21593208; 3 more
- slp1 (ubiquitin ligase Slp1): slp1-deltaIR (unknown, Not assayed or wild type, Western blot assay) PMID:18331722; slp1-deltaC-box,deltaIR (unknown, Not assayed or wild type, Western blot assay) PMID:18331722; slp1-deltaC-box (unknown, Not assayed or wild type, Western blot assay) PMID:18331722; 1 more
- slx8: slx8-R247G (amino_acid_mutation, Not assayed or wild type, Co-immunoprecipitation experiment) PMID:28552615
- smc5: smc5-headless (partial_amino_acid_deletion, Not assayed or wild type, Co-immunoprecipitation experiment) PMID:17005570; smc5-heads (partial_amino_acid_deletion, Not assayed or wild type, Co-immunoprecipitation experiment) PMID:17005570; smc5-head-delta55C (partial_amino_acid_deletion, Not assayed or wild type, Co-immunoprecipitation experiment) PMID:17005570; 1 more
- smc6: smc6-F528A (amino_acid_mutation, Not assayed or wild type, Co-immunoprecipitation experiment) PMID:28134253; smc6-X (amino_acid_mutation, Not assayed or wild type, Other) PMID:28134253; smc6-headless (partial_amino_acid_deletion, Not assayed or wild type, Co-immunoprecipitation experiment) PMID:17005570; 1 more
- snR107: snR107-ASE2mut (nucleotide_mutation, Not assayed or wild type, Co-immunoprecipitation experiment) PMID:40185772; snR107-kloopmut (nucleotide_mutation, Not assayed or wild type, Co-immunoprecipitation experiment) PMID:40185772
- sog2: sog2-500-700 (partial_amino_acid_deletion, Not assayed or wild type, cell growth assay) PMID:23649273; sog2-500-886 (partial_amino_acid_deletion, Not assayed or wild type, cell growth assay) PMID:23649273; sog2-500-800 (partial_amino_acid_deletion, Not assayed or wild type, cell growth assay) PMID:23649273; 4 more
- spa2: spa2(305-360) (partial_amino_acid_deletion, Not assayed or wild type, Other) PMID:40931936
- spt5: spt5-165-990 (partial_amino_acid_deletion, Not assayed or wild type, reporter gene assay) PMID:11893740; spt5-836-990 (partial_amino_acid_deletion, Not assayed or wild type, reporter gene assay) PMID:11893740; spt5-165-924 (partial_amino_acid_deletion, Not assayed or wild type, reporter gene assay) PMID:11893740; 9 more
- srk1: srk1-T463A (amino_acid_mutation, Not assayed or wild type, Western blot assay) PMID:18272791
- srp7 (ncRNA): srp7-A161C (nucleotide_mutation, Not assayed or wild type, Co-immunoprecipitation experiment) PMID:8382769; srp7-G159C,C164G (nucleotide_mutation, Not assayed or wild type, Co-immunoprecipitation experiment) PMID:8382769; srp7-U157G,A165G (nucleotide_mutation, Not assayed or wild type, Co-immunoprecipitation experiment) PMID:8382769; 2 more
- ssb1: ssb1-1 (amino_acid_mutation, Not assayed or wild type, Co-immunoprecipitation experiment) PMID:41729970; ssb1-7 (amino_acid_mutation, Not assayed or wild type, Co-immunoprecipitation experiment) PMID:41729970
- ssm4: ssm4-dC400 (partial_amino_acid_deletion, Not assayed or wild type, reporter gene assay) PMID:25736293; ssm4-dC630 (partial_amino_acid_deletion, Not assayed or wild type, reporter gene assay) PMID:25736293; ssm4-dN300 (partial_amino_acid_deletion, Not assayed or wild type, reporter gene assay) PMID:25736293
- ssu72: ssu72delta (deletion, Western blot assay) PMID:30796050
- ste20: ste20delta (deletion, Co-immunoprecipitation experiment) PMID:21035342; ste20delta (deletion, Co-immunoprecipitation experiment) PMID:28264193
- stn1: stn1-N(1-156) (partial_amino_acid_deletion, Not assayed or wild type, reporter gene assay) PMID:29774234; stn1-C(157-325) (partial_amino_acid_deletion, Not assayed or wild type, reporter gene assay) PMID:29774234; stn1-226 (amino_acid_mutation, Not assayed or wild type, reporter gene assay) PMID:29774234; 1 more
- suc1: suc1-P92V (amino_acid_mutation, Not assayed or wild type, Other) PMID:11434772
- swi1: swi1delta (deletion, Western blot assay) PMID:19422421
- swi2: swi2-T279A (amino_acid_mutation, Not assayed or wild type, Other) PMID:36951094; swi2-V278A (amino_acid_mutation, Not assayed or wild type, Other) PMID:36951094; swi2-delta280 (partial_amino_acid_deletion, Not assayed or wild type, Other) PMID:36951094; 1 more
- swi3: swi3-E42 (amino_acid_mutation, Not assayed or wild type, Co-immunoprecipitation experiment) PMID:20967229; swi3-K47N (amino_acid_mutation, Not assayed or wild type, Co-immunoprecipitation experiment) PMID:20967229; swi3-N17I (amino_acid_mutation, Not assayed or wild type, Co-immunoprecipitation experiment) PMID:20967229; 10 more
- taf5: taf5(280-643) (partial_amino_acid_deletion, Not assayed or wild type, reporter gene assay) PMID:11972332
- tas3: tas3(1-380) (partial_amino_acid_deletion, Not assayed or wild type, Co-immunoprecipitation experiment) PMID:17531816
- tdh1 (glyceraldehyde-3-phosphate dehydrogenase Tdh1): tdh1delta (deletion, Western blot assay) PMID:18406331; tdh1-C152S (amino_acid_mutation, Not assayed or wild type, Western blot assay) PMID:18406331
- tea1: tea1-C (partial_amino_acid_deletion, Not assayed or wild type, reporter gene assay) PMID:15809031; tea1-C (partial_amino_acid_deletion, Not assayed or wild type, Western blot assay) PMID:15809031
- tea2: tea2delta477-628 (partial_amino_acid_deletion, Not assayed or wild type, Co-immunoprecipitation experiment) PMID:15665379
- tea4: tea4-RVxF* (amino_acid_mutation, Not assayed or wild type, Co-immunoprecipitation experiment) PMID:21703453; tea4-C (partial_amino_acid_deletion, Not assayed or wild type, reporter gene assay) PMID:15809031; tea4-C (partial_amino_acid_deletion, Not assayed or wild type, Western blot assay) PMID:15809031; 5 more
- tel1 (ATM checkpoint kinase): tel1delta (deletion, Western blot assay) PMID:16618806; tel1-HR-13-24 (partial_amino_acid_deletion, Not assayed or wild type, reporter gene assay) PMID:15964794; tel1-HR-17-18 (partial_amino_acid_deletion, Not assayed or wild type, reporter gene assay) PMID:15964794; 2 more
- tel2: tel2-S490A/T493A (amino_acid_mutation, Not assayed or wild type, Co-immunoprecipitation experiment) PMID:27935167; tel2+ (wild_type, Knockdown, Co-immunoprecipitation experiment) PMID:34686329
- ter1: ter1delta (deletion, Co-immunoprecipitation experiment) PMID:35277511
- tif308: tif308delta (deletion, Co-immunoprecipitation experiment) PMID:19061185
- tip1 (CLIP170 family protein Tip1): tip1(180-461) (partial_amino_acid_deletion, Not assayed or wild type, Other) PMID:15177031; tip1deltaN(1-245) (partial_amino_acid_deletion, Not assayed or wild type, Co-immunoprecipitation experiment) PMID:36138017
- tor1: tor1-AA (amino_acid_mutation, Not assayed or wild type, Co-immunoprecipitation experiment) PMID:34686329; tor1-5 (partial_amino_acid_deletion, Not assayed or wild type, Co-immunoprecipitation experiment) PMID:34686329; tor1-2 (partial_amino_acid_deletion, Not assayed or wild type, Co-immunoprecipitation experiment) PMID:34686329
- tpz1: tpz1-155-213 (partial_amino_acid_deletion, Not assayed or wild type, reporter gene assay) PMID:25131669; tpz1-1-421 (partial_amino_acid_deletion, Not assayed or wild type, reporter gene assay) PMID:25131669; tpz1-479-508 (partial_amino_acid_deletion, Not assayed or wild type, reporter gene assay) PMID:25131669; 10 more
- tra1 (SAGA complex, phosphatidylinositol pseudokinase subunit Tra1): tra1-AA (amino_acid_mutation, Not assayed or wild type, Co-immunoprecipitation experiment) PMID:34686329; tra1-5 (partial_amino_acid_deletion, Not assayed or wild type, Co-immunoprecipitation experiment) PMID:34686329; tra1-Sptra2 (fusion_or_chimera, Not assayed or wild type, cell growth assay) PMID:31748520; 1 more
- trx2: trx2-T2-CS (amino_acid_mutation, Not assayed or wild type, Western blot assay) PMID:18849471; trx2-T2-SS (amino_acid_mutation, Not assayed or wild type, Western blot assay) PMID:18849471
- uaf2: uaf2-W128F (amino_acid_mutation, Not assayed or wild type, Other) PMID:15121844; uaf2delta1-49,169-200 (partial_amino_acid_deletion, Not assayed or wild type, reporter gene assay) PMID:8657565; uaf2-W128A (amino_acid_mutation, Not assayed or wild type, Other) PMID:15121844; 1 more
- uap2: uap2-deltaRRM2 (partial_nucleotide_deletion, Not assayed or wild type, reporter gene assay) PMID:9371883
- ufd1: ufd1delta-Ct (partial_amino_acid_deletion, Not assayed or wild type, reporter gene assay) PMID:22730331; ufd1-AAA (amino_acid_mutation, Not assayed or wild type, reporter gene assay) PMID:22730331
- vas2: vas2delta (deletion, Co-immunoprecipitation experiment) PMID:19624755
- wat1: wat1delta (deletion, Co-immunoprecipitation experiment) PMID:21035342; wat1delta (deletion, Co-immunoprecipitation experiment) PMID:28264193; pop3-S116A (amino_acid_mutation, Not assayed or wild type, Co-immunoprecipitation experiment) PMID:29699848
- wee1 (protein kinase Wee1): wee1-1-150(deltaC) (partial_amino_acid_deletion, Not assayed or wild type, reporter gene assay) PMID:29514920
- win1: win1-K1149M (amino_acid_mutation, Not assayed or wild type, Co-immunoprecipitation experiment) PMID:23389634
- wis1: wis1deltaN200 (partial_amino_acid_deletion, Not assayed or wild type, Other) PMID:12181336
- wis4: wis4-K1066M (amino_acid_mutation, Not assayed or wild type, Co-immunoprecipitation experiment) PMID:23389634

Further genes annotated to more specific terms (11):
cdc8, mpr1, chp1, cnp3, mud1, adf1, fim1, sty1, mis4, spc7, SPOM_SPAC1071.09C

Identifier: FYPO:0000703
Synonyms: normal protein binding
Parent terms: is a protein-protein interaction phenotype; is a normal molecular function
Child terms with annotated genes: normal protein-protein interaction during cellular response to hydrogen peroxide (2); normal histone H3K9me binding (1); normal protein complex binding (6); normal actin filament binding (2); normal actin monomer binding (1); normal mono ubiquitin binding (1); normal histone binding (3)
